GO term: proteoglycan sulfotransferase activity
Species: Xenopus laevis
Database: Gene Ontology annotations
Description: Catalysis of the reaction: 3'-phosphoadenosine 5'-phosphosulfate + proteoglycan = adenosine 3',5'-bisphosphate + proteoglycan sulfate. A proteoglycan is a glycoprotein whose carbohydrate units are glycosaminoglycans.
Identifier: GO:0050698
Synonyms: proteoglycan sulphotransferase activity
Parent terms: is a sulfotransferase activity
Child terms with annotated genes: chondroitin sulfotransferase activity (2); heparan sulfate sulfotransferase activity (9); keratan sulfotransferase activity (1)
Aspect: molecular function
Evidence codes: IEA electronic annotation

Genes annotated directly (1):
- chst3.L (carbohydrate (chondroitin 6) sulfotransferase 3 L homeolog): enables, IEA

Further genes annotated to more specific terms (10):
chst12.L hs3st1.L hs3st1.S hs3st1l.L hs3st1l.S hs3st5.L ndst1.L ndst1.S ndst2.L ndst4.S
